Gene list: VPS4B
Species: Homo sapiens
Database: Harmonizome dataset Pathway Commons Protein-Protein Interactions
Description: vacuolar protein sorting 4 homolog B (S. cerevisiae). The protein encoded by this gene is a member of the AAA protein family (ATPases associated with diverse cellular activities), and is the homolog of the yeast Vps4 protein. In humans, two paralogs of the yeast protein have been identified. The former share a high degree of aa sequence similarity with each other, and also with yeast Vps4 and mouse Skd1 proteins. Mouse Skd1 (suppressor of K+ transport defect 1) has been shown to be a yeast Vps4 ortholog. Functional studies indicate that both human paralogs associate with the endosomal compartments, and are involved in intracellular protein trafficking, similar to Vps4 protein in yeast. The gene encoding this paralog has been mapped to chromosome 18; the gene for the other resides on chromosome 16. [provided by RefSeq, Jul 2008] (NCBI Entrez Gene Database, 9525)
Link: http://www.ncbi.nlm.nih.gov/gene/9525
Set type: interacting protein
Association: protein-protein associations from low-throughput or high-throughput protein-protein interaction data
Measurement: association by data aggregation

Genes (636):
SLC25A33, BCCIP, MYH14, ARHGEF7, ABO, HTRA2, ASPSCR1, ARHGAP8, EPB41, STX5, ATP6V0D1, STX4, COPG1, TOM1, SHB, VPS16, CLPX, FLNA, CHMP4B, PLEC, NAPG, KIF5A, CALR, SNX2, SEPTIN7,
SNAP23, FNBP1L, CANX, EXOC2, PLEKHA5, CHMP6, COPE, SRP72, STAM, SEC23A, SNX13, NUP214, ZNRD2, SRP14, NCAPG, MYL6B, GBF1, CLDN3, TRAPPC3, YAP1, RABL3, VAMP3, TRAPPC4, FRMPD3, HCFC1,
RHOC, TTLL12, NDUFA5, PLIN3, RANBP17, GET4, SYK, SFT2D3, ITGA6, HOOK1, PLEKHA2, ANXA2, PPP1CB, ECSIT, ANXA9, URGCP, SLC25A13, CHP1, DDX39A, TAF1, AKT1S1, SNPH, CTNND1, TNKS, CHMP1B,
EXOC7, STARD5, ARF4, CDC42, VTI1A, UBE4B, PKN2, MAGED2, SWAP70, SCFD1, AP2B1, TFRC, MAPK8IP3, BLOC1S5, GNAL, NAP1L4, RPRD1B, ACAP2, XPO4, CACYBP, DIDO1, PRRC1, CHMP2B, USE1, HTT,
S100A9, IPO7, HGS, SEL1L, GOLPH3, GPRC5A, PFKM, RAB2A, UBXN1, ERGIC3, PLA2G4B, BCAP29, RAC2, RIF1, STX16, CHD4, GNAI1, PHB1, MVP, RSU1, CDC5L, ZW10, RAB19, UBA52, CD44,
RAB13, ATP6V1C1, TTC9C, VPS26A, ATP6V1C2, STAG1, ABRAXAS1, RAB43, SPTAN1, SCAMP2, MTOR, DGKQ, RHEB, CHMP5, PHB2, IQGAP2, PFKL, SEC61A1, RABL6, LRRC57, EPS8, MICU1, TNFAIP8, CPNE3, SSRP1,
SNX1, PPP4R3A, LIN7C, ATAD1, RAB6A, USH1C, GNAI2, RALB, SEC31A, ITGA2, HLA-B, FGD4, AIDA, BZW1, COG3, CCDC50, RACGAP1, RALA, RSF1, MX1, GOPC, SMC4, STOML2, CLTA, ARHGEF10L,
GAA, RABAC1, OSBP, ITGA3, CSNK1A1, ATP6V1A, LRP10, PGAM5, MCM2, MYOF, GNAI3, SEPTIN14, VTA1, CHMP4A, SEPTIN9, SACM1L, SLK, RHOG, HLA-A, SAR1A, GMPS, RAB10, WASL, ATP6V1G1, RAB8A,
CENPV, NIBAN2, ANXA3, RAB3GAP1, SNX14, ACOT11, EZR, PFKP, RAB5A, RAB33B, TAP1, ACTR1A, ABRAXAS2, LGMN, VPS37B, TLN2, AHNAK, BLOC1S6, UBC, DCTN2, RPS27A, ANXA4, MAP2K3, MAPK3, RACK1,
STAT3, TLN1, RTN3, EIF2B3, EIF2B2, SCAMP1, EML4, HLA-C, GNA11, PPP1R9B, NAA15, SNF8, VPS4A, MYH9, VAPB, RAB14, PRDX5, SIGMAR1, VPS29, ERLIN2, AP2A1, PDHA1, DYNC1LI2, PLEKHG3, XPOT,
SPECC1L, AP3D1, BRCC3, VPS35, SNX3, RAB23, STXBP3, RAB9A, UBQLN4, SCARB2, BIN1, CKAP5, VPS33B, ADD1, SYNE2, NRF1, CISD2, ANXA1, DYNC1LI1, VPS25, MAP4, TRRAP, CSK, STARD10, CUL3,
FLNB, TAGLN2, SPTBN1, EIF2B4, TIMM23, PDCD6, SCFD2, RBX1, PPP5C, MAPKAPK3, WASHC4, LIMS1, GIGYF2, KIF20B, SCAMP3, EXOC1, IFIT5, MYO1D, TRIM28, COPZ1, PRKAB1, ZFPL1, PLXNB2, ULK3, CHMP3,
RHOA, CLTC, ATP6V0C, ATP6V1E1, RINT1, STX18, BABAM2, EXOC3, IPCEF1, MAPRE1, TJP1, TPX2, EXOC6, SRP68, VAPA, UGGT2, SDF4, AP1M2, PDS5B, STX3, STAT1, CNPY3, PTPN1, USP8, PDCD4,
SGK3, ANXA5, VASP, TAP2, ARCN1, SKP1, EXOC4, ZWILCH, TP53BP2, BCAP31, CLINT1, KIF2A, SNX12, PTK2, PRKDC, USP34, ABR, JAK1, SORBS1, RAB18, RPS6KA5, SEPTIN11, RRAS2, ERLIN1, WASHC3,
PIN1, DNMBP, RAB1A, EHD1, EPHA2, ARAP1, KPNB1, SAMHD1, NACA, IST1, NSF, EPS8L3, EPS8L2, RAB5C, TMED10, ANXA7, MELK, ANXA6, MAPK7, IGBP1, PPM1A, TXLNG, CHD3, UIMC1, TPD52,
EIF2B5, TXLNA, IQGAP1, ARF1, CSE1L, RAB35, LAMP1, APOL2, RABEP1, PRKAG1, STXBP2, PRKCD, COPB1, ZWINT, BAZ1A, NUDC, STX7, PLS1, ATG5, ARL1, RASL11A, PITPNA, XPO7, CADPS2, GRB2,
SHMT2, ELAVL1, AP1G1, GSK3B, EIF2B1, SEPTIN8, STEAP3, ACTN4, LRRC47, MRPL53, ATP6V1D, ANKRD11, PLEKHH1, RAB5B, VIPAS39, G3BP1, KIF4A, TBC1D4, ANXA11, DNM2, SEPTIN10, MAP2K4, DST, ZFYVE1, NRAS,
ATP6V1H, ACTB, NSMCE3, GOSR1, PDCD6IP, DOCK6, PITPNB, RAB7A, KLC2, RAP2B, CDIPT, MSN, SEPTIN2, CHMP7, RMND1, RAPGEF4, COPB2, VPS28, RHOT1, RANGAP1, PBDC1, RAN, GNAS, SYNJ2BP, RAB17,
CAND1, CD81, RHOT2, MARCKS, SMC2, EPB41L2, TM9SF1, SEC61B, GLYR1, CAPZA1, MYO7B, PLA2G4A, SNX5, GBE1, KLC1, ARPC3, AGK, UBQLN1, RAP1GDS1, OSBPL10, GET3, CSNK2A2, CHMP1A, ARHGAP35, CHMP4C,
PRAF2, PSMA4, EIF2D, BET1, VAC14, STAMBPL1, SMAD4, SFXN4, PRKAR2A, KLC4, DCTN3, HNF4A, TYMS, SMC3, SERPINH1, GOSR2, SRP54, MARCKSL1, PDS5A, FEN1, UHRF1, DGKK, PPP1R7, MAPK14, VAMP8,
BABAM1, VPS33A, PHACTR4, LGR5, LRCH4, PLEKHA7, MAPK1, ARF5, STX12, EHD4, WASF2, MAD2L1, AKR7A2, PTGFRN, ERGIC1, PLK1, PIK3R1, VAMP7, TJP2, ACTG1, PARK7, STX17, UCHL3, SLIRP, PTP4A1,
ATG7, RAB21, LRRFIP1, CDK4, SEC22B, AP1B1, CHMP2A, ILF3, VAV2, ZNF585B, MYL6, GPT2, CNN2, RAB11B, DOCK1, DIS3, CD9, MYL12B, RIMS1, CAB39, MAPK8, VSNL1, ATP6V1B2, CFL1, COPG2,
DYNC1I2, PSEN1, SMC1A, VPS51, MYL12A, RANBP1, LMO7, COMMD3, AP2A2, EXOC8, ZFYVE19, ASAH1, PPP2CA, DOCK5, SAR1B, KIF1A, DYNC1H1, RAB11A, USP9X, HSPA1B, SLC30A9, DIAPH1, UBB, PIK3C2B, ARL8A,
EXOC5, CD46, SLC25A11, PLEK2, MIMS1, FLOT1, SNX4, DUSP3, SMAD2, WASHC2A, NUP50, AP3S1, ADAM10, MOSPD2, KIFC1, AASDHPPT, GDI2, PPIA, UNC93B1, FLNC, ARL2, IQGAP3, RDX, CDK5, CDK1,
PPP1CA, CST4, CPNE1, SCP2, ILKAP, GRIPAP1, SARNP, GNB1, MARK2, VPS36, COG4, PLEKHF2, GOLIM4, RAP1A, ARL6IP1, BAZ1B, LDHA, RAC1, CASK, ADRM1, ITGB4, CDC42BPB, AHCYL1, ATM, ACTN1,
VPS18, NRBP1, CCND1, WASHC2C, KIF5B, ITGB1, CTNNB1, TEC, TRIM24, PIP, ELMO3
